Transcription factor: THAP3 (THAP domain containing 3)
Species: Homo sapiens
Database: ChEA3 tissue library, lymphatic
Content: genes co-expressed with the factor in samples of this tissue

Co-expressed genes (300):
RP11-195F19.5, PIP4P2, CMTM2, GRIP2, RP11-834C11.7, RP11-434D12.1, GJA9, CYP4F29P, ZNF705A, FAM161B, TEN1, SMIM26, SRD5A3, BCRP2, CFAP410, PLA2G15, TCTN2, GLUD1P3, AC023908.1, TMEM102, CWC15, CHRFAM7A, PTCHD3P1, SULT1A3, RP11-43F13.1,
NKX6-2, SRA1, CCDC183, SLX1B, WDR24, SLC25A34, UBE2Q2P2, AK1, FAM216A, GS1-114I9.3, C6orf47, PCBP2, MRPL46, FBXL13, RP11-763B22.3, RPS6KB2, PINK1, PHF24, OAZ2, RP4-777O23.3, FAM91A3P, EXO5, SCN9A, ZC3H10, THTPA,
MRPS31P5, ATP2C2, ZNF593, GFER, OR5AH1P, ERVK3-1, EMG1, SLC44A3-AS1, BRD3OS, AMPD2, E2F4, NUTM2A, METTL21EP, AC129778.2, NDUFV2, OS9, OVCA2, TZMP1, SPNS1, PARP16, CAPN3, DONSON, FAM231D, SYNJ2BP-COX16, RP11-756A22.7,
MANEAL, ASMTL, UCHL3, HAUS2, MED27, NEURL4, TMEM191A, CD99P1, RP11-307F22.2, NOL12, MDP1, RP1-37E16.12, RP11-343C2.9, L3MBTL2, ADAD2, TAS2R1, AP003419.11, ZMYND10, RP4-614O4.11, ARMH4, DNAJB12, CDK3, FAM86B3P, GOLGA8M, CTNNBIP1,
RP11-795F19.5, C11orf97, MTLN, RP11-392E22.5, SUGT1P1, GS1-259H13.13, CHMP6, TMEM258, SMIM2, RNASE11, TSSK1B, CATSPERZ, TRPC5OS, TMEM265, LA16C-306E5.2, BMS1P7, HAUS5, HCAR2, STRIP1, AC092651.1, TRGV1, CHFR, RP11-574K11.31, AC005779.2, RP11-111F5.5,
CST13P, PFN1P4, ATG101, H2BC1, RP11-141C7.2, HSFY2, RP11-108M9.5, CXorf51B, SMURF2P1, RP11-402G3.5, NUPR2, MRPL35P3, RP11-402G3.3, PRPF31, RP5-937E21.8, TUBA3C, C14orf93, AC213203.1, PPP1R2B, CCDC180, DEFB109D, C16orf82, SERGEF, SUGT1, CTB-161M19.2,
CFAP99, HMGB3P20, FUT4, GS1-600G8.4, AC009120.3, ALG1L2, ZNF205, MAPKBP1, RP3-465N24.5, ENPP7P1, FAM238A, CCDC200, KIZ, PFN1P3, ESRRAP2, RP11-505K9.4, ULK4P2, XX-FW81066F1.2, RNY4P13, RP1-172N19.1, TRIM26BP, MIPEPP3, CTD-2313N18.7, DEFB109B, RP11-303G3.6,
PGBD4P3, RP3-511B24.5, ANKRD18CP, RP11-123K3.4, CSPG4P5, PDPK1, RP11-382B18.5, VPS11, ATE1OSP, CTD-2547E10.6, RP11-407P15.1, PPP1R2, POLDIP2, RP11-128B16.5, RPS21P4, RP11-453E17.3, WASHC2EP, CH17-270A2.2, RITA1, NANOS1, CDIPTOSP, CIBAR1, SULT1A2, PDZK1P1, RP11-23J9.6,
CHMP4A, GPS2, RP11-262H14.11, RP11-885B4.2, CTD-2666L21.1, FIGNL2, CCDC179, AKTIP, CBY1, TDH, AC093642.5, GPR79P, RP11-73B2.6, ZNF816, RP1-302G2.5, RP11-343C2.7, AC016582.2, AC010547.9, HCG27, RP11-690I21.3, RP11-174O3.3, ABHD16A, BMS1P4, RP11-27I1.4, MRPL36,
PFN1P8, CSPG4P11, ZBTB45P1, PPP1R2P1, RP11-77K12.5, MYOT, HCG22, WASHC2FP, MISFA, CYP4A26P, GS1-124K5.8, ZNF518A, UBE2Q2P1, NBPF5P, GLUD1P2, TPTE, RP13-33H18.1, RP11-369J21.13, AC004381.8, IMP3, MYL6B, FAM236A, RP11-23J9.7, CCDC196, GCSHP3,
RP11-475I24.9, POLR1H, ALX3, RP11-84A14.6, TPTE2P6, RP11-104G3.2, TSTD3P, NUBP2, ZC3H12B, XXBAC-BPG32J3.20, CASP8AP2, OR7E38P, ADAM7, RP11-249L12.1, ANO5, AC068279.3, RP11-322N21.2, AC092835.2, RP11-697N18.3, RPL23AP53, CH17-478G19.2, RP11-192I24.1, MIPEP, AC096579.13, CROCCP2,
TUBA3E, AP005242.1, KIAA1614, RP11-206L10.8, RFX4, DCP1A, AF011889.5, CT83, RP11-848P1.9, CACNB2, ABHD11, SHQ1, AC007875.2, GFOD3P, BMS1P3, MMP24OS, ZNF718, NR2E3, RP11-574E24.3, GHRL, OR5BK1P, OR7E47P, TSGA10IP, RP11-6B6.3, MED8
